Chronic Pain
Rattus norvegicus, Rat Genome Database disease ontology annotations

Aching sensation that persists for more than a few months. It may or may not be associated with trauma or disease, and may persist after the initial injury has healed. Its localization, character, and timing are more vague than with acute pain.

Identifier: DOID:9008520
Synonyms: Chronic Pains
Parent terms: is a Pain
Evidence codes: IEP expression pattern; ISO sequence orthology

Genes annotated directly (20):
- Abca4 (ATP binding cassette subfamily A member 4): ISO from ClinVar PMID:11017087
- Bdnf (brain-derived neurotrophic factor): IEP PMID:11360665; IEP PMID:24518228
- Cacna1s (calcium voltage-gated channel subunit alpha1 S): ISO from ClinVar PMID:25741868
- Ccdc78 (coiled-coil domain containing 78): ISO from ClinVar PMID:25741868
- Col5a1 (collagen type V alpha 1 chain): ISO from ClinVar PMID:25741868
- Cryba1 (crystallin, beta A1): ISO from ClinVar PMID:11006214
- Hfe (homeostatic iron regulator): ISO PMID:30657865
- Kcna1 (potassium voltage-gated channel subfamily A member 1): ISO from ClinVar PMID:28492532
- Ldhb (lactate dehydrogenase B): ISO from ClinVar PMID:25741868
- Mme (membrane metallo-endopeptidase): ISO from ClinVar PMID:28492532
- mt-Co1 (cytochrome c oxidase I, mitochondrial): ISO from ClinVar
- Ntrk2 (neurotrophic receptor tyrosine kinase 2): IEP PMID:11360665
- Rtn2 (reticulon 2): ISO from ClinVar PMID:25741868
- Scn11a (sodium voltage-gated channel alpha subunit 11): ISO from ClinVar PMID:25741868
- Scn9a (sodium voltage-gated channel alpha subunit 9): ISO from CTD PMID:21634377
- Ski (Ski proto-oncogene): ISO from ClinVar PMID:25741868
- Tlr2 (toll-like receptor 2): ISO PMID:24204973
- Tlr4 (toll-like receptor 4): ISO PMID:24204973
- Ugp2 (UDP-glucose pyrophosphorylase 2): ISO from ClinVar PMID:25741868
- Ush2a (usherin): ISO from ClinVar PMID:10729113
